Disease: congenital muscular dystrophy-dystroglycanopathy type A9
Species: Homo sapiens
Database: Rat Genome Database disease ontology annotations
Description: A congenital muscular dystrophy-dystroglycanopathy type A that has material basis in homozygous or compound heterozygous mutation in DAG1 on 3p21.31.
Identifier: DOID:0111232
Synonyms: congenital muscular dystrophy-dystroglycanopathy with brain and eye anomalies type A9; MDDGA9; Muscular Dystrophy-Dystroglycanopathy (congenital with brain and eye anomalies), type A, 9; WALKER-WARBURG SYNDROME OR MUSCLE-EYE BRAIN DISEASE, DAG1-RELATED
Parent terms: is a congenital muscular dystrophy-dystroglycanopathy type A
Evidence codes: IAGP association of genotype and phenotype

Genes annotated directly (1):
- DAG1 (dystroglycan 1): IAGP from ClinVar; IAGP from OMIM; IAGP from ClinVar PMID:21388311; 4 more
